# er to golgi transport vesicle

Organism: Homo sapiens
Source: Harmonizome dataset GO Cellular Component Annotations 2015
Set type: cellular component

A vesicle that mediates transport from the endoplasmic reticulum to the Golgi complex; bears a coat formed of the COPII coat complex proteins; such vesicles found associated with endoplasmic reticulum (ER) membranes at steady state, and are involved in ER to Golgi (anterograde) vesicle transport. (Gene Ontology, GO_0030134)

Genes (12):
- APP (amyloid beta precursor protein)
- ECPAS (Ecm29 proteasome adaptor and scaffold)
- GOLGA2 (golgin A2)
- KLHL12 (kelch like family member 12)
- LMAN2L (lectin, mannose binding 2 like)
- PCSK9 (proprotein convertase subtilisin/kexin type 9)
- SEC31A (SEC31 homolog A, COPII component)
- STX17 (syntaxin 17)
- TEX261 (testis expressed 261)
- VANGL2 (VANGL planar cell polarity protein 2)
- YIPF5 (Yip1 domain family member 5)
- YIPF6 (Yip1 domain family member 6)

Link: http://amigo.geneontology.org/amigo/term/GO:0030134
